# MP:0005334 abnormal fat pad morphology

Organism: Mus musculus
Source: Enrichr library MGI Mammalian Phenotype 2017
Set type: genes associated with a phenotype

Genes (29):
- Anxa1 (annexin A1)
- Bbs1 (Bardet-Biedl syndrome 1)
- Bscl2 (BSCL2 lipid droplet biogenesis associated, seipin)
- Bub1b (BUB1B, mitotic checkpoint serine/threonine kinase)
- Ccdc3 (coiled-coil domain containing 3)
- Ccny (cyclin Y)
- Cideb (cell death-inducing DNA fragmentation factor, alpha subunit-like effector B)
- Cidec (cell death-inducing DFFA-like effector c)
- Dlk1 (delta like non-canonical Notch ligand 1)
- Fmo5 (flavin containing monooxygenase 5)
- Gnas (GNAS complex locus)
- Hrc (histidine rich calcium binding protein)
- Lactb2 (lactamase, beta 2)
- Ldlr (low density lipoprotein receptor)
- Lepr (leptin receptor)
- Mmp19 (matrix metallopeptidase 19)
- Mpg (N-methylpurine-DNA glycosylase)
- Pik3r1 (phosphoinositide-3-kinase regulatory subunit 1)
- Plin1 (perilipin 1)
- Plscr1 (phospholipid scramblase 1)
- Pnrc2 (proline-rich nuclear receptor coactivator 2)
- Ptpn1 (protein tyrosine phosphatase, non-receptor type 1)
- Cd36 (CD36 molecule)
- Slc30a5 (solute carrier family 30 (zinc transporter), member 5)
- Stat5a (signal transducer and activator of transcription 5A)
- Stat5b (signal transducer and activator of transcription 5B)
- Tgfbr2 (transforming growth factor, beta receptor II)
- Tlr2 (toll-like receptor 2)
- Unc5c (unc-5 netrin receptor C)
